regulation of ryanodine-sensitive calcium-release channel activity
Sus scrofa, Gene Ontology annotations

Any process that modulates the activity of a ryanodine-sensitive calcium-release channel. The ryanodine-sensitive calcium-release channel catalyzes the transmembrane transfer of a calcium ion by a channel that opens when a ryanodine class ligand has been bound by the channel complex or one of its constituent parts.

Identifier: GO:0060314
Parent terms: is a regulation of transmembrane transporter activity; is a regulation of release of sequestered calcium ion into cytosol
Aspect: biological process
Evidence codes: IBA biological aspect of ancestor

Genes annotated directly (1):
- SELENON (selenoprotein N): involved in, IBA
